spinal cord dorsal/ventral patterning
Rattus norvegicus, Gene Ontology annotations

The process that regulates the coordinated growth and differentiation that establishes the non-random dorsal-ventral spatial arrangement of the spinal cord.

Identifier: GO:0021513
Synonyms: spinal cord dorsal-ventral patterning; spinal cord dorsoventral patterning
Parent terms: is a dorsal/ventral pattern formation; part of spinal cord patterning
Child terms with annotated genes: smoothened signaling pathway involved in ventral spinal cord patterning (1); ventral spinal cord interneuron fate commitment (9)
Aspect: biological process
Evidence codes: IDA direct assay; ISO sequence orthology

Genes annotated directly (4):
- Ift122 (intraflagellar transport 122): involved in, ISO
- Shh (sonic hedgehog signaling molecule): acts upstream of or within, IDA PMID:9230312; ISO
- Smo (smoothened, frizzled class receptor): involved in, ISO
- Chrd (chordin): involved in, ISO

Genes annotated directly: acts upstream of or within, ISO (7):
Gli3, Rab23, Sufu, Intu, Gli2, Ift88, Fuz

Further genes annotated to more specific terms (8):
Sox1 Dll4 Foxn4 Ascl1 Lhx3 Dbx1 Dmrt3 Nkx2-2
